# fatty acid β-oxidation

Organism: Homo sapiens
Source: Harmonizome dataset HumanCyc Pathways
Set type: pathway
Association: protein-pathway associations from curated pathways
Measurement: association by literature curation

A fatty acid oxidation process that results in the complete oxidation of a long-chain fatty acid. Fatty acid beta-oxidation begins with the addition of coenzyme A to a fatty acid, and occurs by successive cycles of reactions during each of which the fatty acid is shortened by a two-carbon fragment removed as acetyl coenzyme A; the cycle continues until only two or three carbons remain (as acetyl-CoA or propionyl-CoA respectively). (Gene Ontology, GO_0006635)

Genes (16):
- ACAA2 (acetyl-CoA acyltransferase 2)
- ACADL (acyl-CoA dehydrogenase long chain)
- ACSBG1 (acyl-CoA synthetase bubblegum family member 1)
- ACSBG2 (acyl-CoA synthetase bubblegum family member 2)
- ACSL1 (acyl-CoA synthetase long chain family member 1)
- ACSL3 (acyl-CoA synthetase long chain family member 3)
- ACSL4 (acyl-CoA synthetase long chain family member 4)
- ACSL5 (acyl-CoA synthetase long chain family member 5)
- ACSL6 (acyl-CoA synthetase long chain family member 6)
- ECHS1 (enoyl-CoA hydratase, short chain 1)
- ECI1 (enoyl-CoA delta isomerase 1)
- HADH (hydroxyacyl-CoA dehydrogenase)
- HADHB (hydroxyacyl-CoA dehydrogenase trifunctional multienzyme complex subunit beta)
- HSD17B10 (hydroxysteroid 17-beta dehydrogenase 10)
- SCP2 (sterol carrier protein 2)
- SLC27A2 (solute carrier family 27 member 2)

Link: http://humancyc.org/HUMAN/NEW-IMAGE?type=PATHWAY&object=FAO-PWY
